# Uterus-epithelial Cell Of Uterus

Organism: Homo sapiens
Source: Enrichr library Tabula Sapiens
Set type: marker genes of a cell type
Resource: https://tabula-sapiens-portal.ds.czbiohub.org/

Genes (100):
RPL26, RPS15, VIM, IFI27, RPL3, RPS7, ELF3, TPT1, RPS15A, RPL41, S100A10, RPS19, RPS24, RPL9, RPS5, RPS27A, NACA, RPL32, RPL15, MT-ND4, RPL39, RPL29, RPS3A, WFDC2, TMSB10,
MT-ND5, MT-ATP6, MT-CO2, TMSB4X, RPS27, RPSA, RPL13A, RPL35A, RPL8, MT-CO1, B2M, RPL10A, RACK1, RPS6, RPL11, HSP90AA1, CLDN3, FTH1, RPLP1, RPL18A, SCGB2A1, RPS18, RPL37A, RPL37, RPL35,
IER3, CLDN4, CD24, RPS4X, RPS21, KRT19, RPL18, MYL6, RPS3, MT-CO3, EIF1, JUN, RPL12, RPS9, RPL36, RPS8, RPS11, MT-ND2, ACTG1, RPS16, KLF6, RPL28, MT-ND3, MMP7, RPL34,
NFKBIA, PTMA, RPLP0, ANXA1, RPS13, RPL14, RPS14, RPL7A, S100A11, RPL19, MT-CYB, RPLP2, RPS2, RPL5, RPL30, HSPB1, RPL6, SOX4, RPS28, GAPDH, RPS23, H3-3B, EEF1A1, GSTP1, S100A6
